Set: Carbendazim CTD 00000305
Species: Homo sapiens
Database: Enrichr library DSigDB
Set type: genes related to a drug: targets, kinase assay hits, perturbation signatures and literature links
Resource: http://tanlab.ucdenver.edu/DSigDB/DSigDBv1.0/

Genes (12):
PPARG, NR1H4, CYP1A1, TDP1, CYP2A6, CYP1A2, AHR, VDR, CYP19A1, NFE2L2, CYP2B6, CYP3A4
